Organism: Homo sapiens
Source: Enrichr library HuBMAP ASCTplusB augmented 2022
Set type: marker genes of a cell type
Resource: https://hubmapconsortium.github.io/ccf-asct-reporter/

Genes (104):
OR2W3, CEBPE, STAR, PIK3R6, CSF2RB, PTH2R, SLC18A2, RNASE3, CRACD, CST7, TRIM71, PROK2, APOBR, KIT, CLEC1B, GATA2, CPA3, IL9R, EMID1, FCGR1A, RASGRP4, HAL, CA2, TESC, KEL,
SPNS2, LPO, SLCO4C1, IL33R, CEBPA, HPGDS, TRGC2, AZU1, MS4A3, SPTA1, MLC1, GRAP2, RBMS1P1, VSTM1, STAB1, LGALS12, TPSD1, MPO, SUCNR1, SLC27A2, SIRPB2, RHAG, HDC, NKG7, TPSB2,
ELANE, ADGRE1, ACRBP, EPX, TRGC1, COL23A1, EVPL, AC006116.22, MBOAT1, GFI1, CLC, CYBB, ALAS2, ENPP3, XK, RNASE2, AFF2, RP11-872D17.8, OSM, NFAM1, SLC24A3, CLEC12B, PLPPR3, FYB1, GPR141,
GPR174, RAB44, MS4A2, SERPINB10, CLEC12A, CTSG, ITGAM, GRIK5, ACSM1, PRG2, TPSAB1, GATA1, NTRK1, P2RY1, IL5RA, CLEC5A, AC004381.8, F13A1, ANKRD18A, MNDA, ITGA2B, PRRT4, DMTN, SLC45A3, C3AR1,
ADGRG3, ANK1, KCNK5, PRTN3

Gene set: Mast cell - Bone Marrow
